Apoptosis drivers, FerrDb: gene and evidence
Organism: Homo sapiens

GATA6: GOBP: positive regulation of apoptotic process [GATA6 promotes Apoptosis; go]
WNT11: GOBP: positive regulation of apoptotic process [WNT11 promotes Apoptosis; go]
BIN1: GOBP: positive regulation of apoptotic process [BIN1 promotes Apoptosis; go]
SFPQ: GOBP: positive regulation of apoptotic process [SFPQ promotes Apoptosis; go]
FRZB: GOBP: positive regulation of apoptotic process [FRZB promotes Apoptosis; go]
CDK5: GOBP: positive regulation of apoptotic process [CDK5 promotes Apoptosis; go]
QRICH1: GOBP: positive regulation of apoptotic process [QRICH1 promotes Apoptosis; go]
BCLAF1: GOBP: positive regulation of apoptotic process [BCLAF1 promotes Apoptosis; go]
ATF6: GOBP: positive regulation of apoptotic process [ATF6 promotes Apoptosis; go]
ATF4: GOBP: positive regulation of apoptotic process [ATF4 promotes Apoptosis; go]
ATF3: GOBP: positive regulation of apoptotic process [ATF3 promotes Apoptosis; go]
WNT10B: GOBP: positive regulation of apoptotic process [WNT10B promotes Apoptosis; go]
IFNG: GOBP: positive regulation of apoptotic process [IFNG promotes Apoptosis; go]
RYBP: GOBP: positive regulation of apoptotic process [RYBP promotes Apoptosis; go]
SFRP1: GOBP: positive regulation of apoptotic process [SFRP1 promotes Apoptosis; go]
UBD: GOBP: positive regulation of apoptotic process [UBD promotes Apoptosis; go]
DDIT3: GOBP: positive regulation of apoptotic process [DDIT3 promotes Apoptosis; go]
NFATC3: GOBP: positive regulation of apoptotic process [NFATC3 promotes Apoptosis; go]
TNFSF10: GOBP: positive regulation of apoptotic process [TNFSF10 promotes Apoptosis; go]
DNM2: GOBP: positive regulation of apoptotic process [DNM2 promotes Apoptosis; go]
TRAF2: GOBP: positive regulation of apoptotic process [TRAF2 promotes Apoptosis; go]
ASCL1: GOBP: positive regulation of apoptotic process [ASCL1 promotes Apoptosis; go]
TGFB1: GOBP: positive regulation of apoptotic process [TGFB1 promotes Apoptosis; go]
STK17A: GOBP: positive regulation of apoptotic process [STK17A promotes Apoptosis; go]
MYC: GOBP: positive regulation of apoptotic process [MYC promotes Apoptosis; go]
